GO term: DNA binding
Species: Homo sapiens
Database: Gene Ontology annotations
Description: Any molecular function by which a gene product interacts selectively and non-covalently with DNA (deoxyribonucleic acid).
Identifier: GO:0003677
Parent terms: is a nucleic acid binding
Child terms with annotated genes: DNA secondary structure binding (40); bent DNA binding (2); damaged DNA binding (75); double-stranded DNA binding (1685); single-stranded DNA binding (121); DNA binding, bending (18); recombination hotspot binding (1); chromatin DNA binding (128); sequence-specific DNA binding (1692); DNA end binding (3); triplex DNA binding (2); G-quadruplex DNA binding (10); flap-structured DNA binding (2); histone-dependent DNA binding (1)
Aspect: molecular function
Further genes annotated only to more specific terms: 1098
Evidence codes: EXP inferred from experiment; IBA biological aspect of ancestor; IC inferred by curator; IDA direct assay; IEA electronic annotation; IMP mutant phenotype; IPI physical interaction; ISS sequence or structural similarity; NAS non-traceable author statement; TAS traceable author statement

Genes annotated directly (442):
- ZNF8: enables, NAS PMID:2106481
- CENPX: enables, IDA PMID:20347429
- POU2F1: enables, IDA PMID:9199328; IEA
- SOX12: enables, ISS; IEA; ISS PMID:18403418
- TCF7L1: enables, NAS PMID:11085512; NAS PMID:1741298
- ZNF219: enables, IDA PMID:14621294
- OGG1: enables, IDA PMID:19506022
- NR1H3: enables, TAS PMID:7744246; IEA
- RAD52: enables, IDA PMID:19506022; TAS PMID:7774919
- POLR2B: enables, TAS PMID:1518060; IEA
- KLF2: enables, IMP (has input RNAcentral:URS00000D864F_9606; has input RNAcentral:URS00004F4657_9606) PMID:22327366
- FOXJ1: enables, NAS PMID:9073514
- NANOG (Nanog homeobox): enables, IDA PMID:16153702; IDA PMID:19427902; IEA
- SRY: enables, IDA PMID:1425584; IDA PMID:8265659; IEA
- PPARA: enables, TAS PMID:10860941; IEA
- PKP2: enables, IDA PMID:20613778
- TFCP2: enables, TAS PMID:8035790
- NR2C1: enables, TAS PMID:3421977; IEA
- RBM6: enables, TAS PMID:10352938
- RFX3: enables, TAS PMID:8600444; IEA
- SP1: enables, IDA PMID:12560508
- RARB (retinoic acid receptor beta): enables, TAS PMID:2153268; IEA
- H2BC10: enables, NAS PMID:422550; NAS PMID:9119399; IEA; IBA
- CRY2: enables, IDA PMID:12627958; IBA
- ZBP1: enables, IDA PMID:17618271; IEA
- FOXE3: enables, IDA PMID:25504734
- BRIP1: enables, NAS PMID:15878853; IEA
- PATZ1: enables, NAS PMID:10949935
- TARDBP: enables, EXP PMID:26735904
- DLX3: enables, IDA PMID:26550823; IEA
- TOP1 (DNA topoisomerase I): enables, IMP PMID:10497031; EXP PMID:11283003; IDA PMID:17355975; IEA
- RPSA: enables, IDA (part of antiviral innate immune response; occurs in macrophage; occurs in nucleus; directly positively regulates ATP-dependent chromatin remodeler activity) PMID:38114488
- ZKSCAN3: enables, IDA PMID:18940803
- E2F4: enables, IMP PMID:11418595; IEA
- RC3H2: enables, IDA PMID:10938276
- SETMAR: enables, IDA PMID:20521842; TAS PMID:21491884
- ZMYM4: enables, TAS PMID:10486218
- IRF2: enables, IDA PMID:9540062
- ARID5B: enables, IDA PMID:10329386; EXP PMID:11478881; IEA
- H4C1: enables, TAS PMID:3035717; IEA
- ZFPL1: enables, NAS PMID:9653652
- MEF2C: enables, IDA PMID:11744164; IEA
- TRIM28: enables, IDA PMID:9016654; IEA
- NPAS2: enables, IDA PMID:11441146
- CLOCK: enables, IDA PMID:11441146
- FOXC1: enables, IDA PMID:11179011; IDA PMID:15684392; IDA PMID:7957066
- INO80: enables, IDA PMID:16298340; IEA
- TEAD1: enables, TAS PMID:8396764
- SNAPC3: enables, TAS PMID:9003788
- KHDRBS1: enables, TAS PMID:1374686
- THAP11: enables, IDA PMID:23306615
- TBX4: enables, NAS PMID:15106123
- TNP1: enables, IMP PMID:12743712; IEA; IBA
- NR4A2: enables, TAS PMID:16243425; IEA
- PAGE4: enables, IDA PMID:21357425
- FLI1: enables, TAS PMID:1522903
- POU2AF3: enables, IDA PMID:35576971; IEA
- IRF3: enables, NAS PMID:12062447
- TSG101 (tumor susceptibility 101): enables, TAS PMID:10888872
- MSL3: enables, IDA PMID:20657587
- TFAP2C: enables, IDA PMID:12072434; IEA
- SIX1: enables, IDA PMID:19497856; IEA
- MPG: enables, EXP PMID:22148158; IEA
- POLD1: enables, IDA PMID:16762037; TAS PMID:3146346; IEA
- NFATC2: enables, TAS PMID:8668213; IEA
- LRRFIP1: enables, IDA PMID:23099021
- TAF4B: enables, IDA PMID:15601843; IBA
- CEBPG: enables, IDA PMID:7665092; IEA
- RPS3: enables, IDA PMID:18610840
- TERF1 (telomeric repeat binding factor 1): enables, NAS PMID:7502076
- DNTTIP1: enables, IDA PMID:11473582; IDA PMID:25653165; IEA
- SMARCA5: enables, IDA PMID:12972596; IEA; IBA
- SMAD3 (SMAD family member 3): enables, IDA PMID:28467929; IEA
- FOXF2: enables, IDA PMID:7957066; IEA
- DRAP1 (DR1 associated protein 1): contributes to, IDA PMID:8670811
- SPTY2D1: enables, IDA PMID:23378026; IBA
- CTCFL: enables, IDA PMID:18413740
- HOXD13: enables, IDA PMID:26581570; TAS PMID:8614804; IEA
- MACROH2A1: enables, NAS PMID:9714746; IEA
- MYCN: enables, TAS PMID:10597290
- SFPQ: enables, IDA PMID:25765647
- TOPORS: enables, IDA PMID:11278651
- MTERF2: enables, IDA PMID:19366608
- ESR2: enables, TAS PMID:9636657; IEA
- FOXF1: enables, IDA PMID:9769171
- CALR: enables, NAS PMID:11149926
- NRL: enables, TAS PMID:1729696; IEA
- NME1: enables, IDA PMID:14960567
- CENPC: enables, TAS PMID:1339310
- CREM: enables, NAS PMID:7916662; IEA
- POLR2A: enables, TAS PMID:2999107; NAS PMID:7622068; IEA
- GTF3C6: contributes to, IDA PMID:17409385
- MORC3: enables, IDA PMID:34759314
- ILF3 (interleukin enhancer binding factor 3): enables, IDA PMID:10574923; IDA PMID:7519613
- HSF1: enables, IDA PMID:10359787; IDA PMID:10413683; IDA PMID:10747973; IDA PMID:11514557; 14 more
- ZBTB18: enables, TAS PMID:9013868
- KAT6A (lysine acetyltransferase 6A): enables, IDA PMID:17925393; IEA
- ZNF146: enables, TAS PMID:8665923; IEA
- MEIS2: enables, IDA PMID:26550823; IEA
- RAD50: enables, IDA PMID:15790808
- CHRAC1: enables, NAS PMID:10880450
- MLXIPL: contributes to, IEA; ISS PMID:11230181 | enables, NAS PMID:10780788
- CARF: enables, IDA PMID:11832226
- WDHD1: enables, TAS PMID:9175701; IEA
- CRY1: enables, TAS PMID:9801304; IBA
- TBX1: enables, IDA PMID:17273972
- SNRPA: enables, EXP PMID:8609632
- HOXA5: enables, IDA PMID:8657138; IEA
- ZNF395: enables, IDA PMID:14625278
- PRM1 (protamine 1): enables, TAS PMID:2081589; IEA
- FOXL2: enables, TAS PMID:11175783; IDA PMID:16720712; IEA
- BCCIP: enables, IDA PMID:27694622
- BRCA1: enables, TAS PMID:9662397; IEA
- SOX15: enables, NAS PMID:8332506; IEA
- IKZF1: enables, IDA PMID:21548011; IDA PMID:22106042; TAS PMID:8543809
- NFE2L2: enables, IDA (occurs in neuron) PMID:18554677; IEA
- AHR: enables, IDA PMID:15681594; TAS PMID:19538249; TAS PMID:8246913
- ZNF268: enables, NAS PMID:11311945
- MYC: enables, TAS PMID:10597290; ISS
- ZNF35: enables, TAS PMID:2108922
- VDR: enables, IDA PMID:11891224; IEA
- RTF2 (replication termination factor 2): enables, IDA PMID:29290612
- TBX5: enables, IDA PMID:16332960; IEA
- WDR48 (WD repeat domain 48): enables, IDA PMID:31253762
- GRHL1: enables, IDA PMID:12175488
- RAD51C: enables, TAS PMID:9469824; IEA
- ZNF341 (zinc finger protein 341): enables, IDA PMID:29907690; IEA
- SP7: enables, ISS PMID:11792318
- SPHK1: enables, IDA PMID:12393916
- PLAGL1: enables, IDA PMID:15888726
- MCM3 (minichromosome maintenance complex component 3): enables, TAS PMID:1549468; IEA
- MECP2: enables, TAS PMID:9620804; IEA
- LYL1: enables, IDA PMID:18160048; TAS PMID:2752424
- HNRNPU: enables, TAS PMID:1628625; IDA PMID:9204873
- FOXA1: enables, IDA PMID:9931457; IEA
- TERT: enables, IDA (occurs in mitochondrial nucleoid) PMID:21937513; IEA
- PAX4: enables, TAS PMID:9480859; IEA
- GTF3C2: contributes to, IDA PMID:17409385
- ZNF43: enables, TAS PMID:1711675
- JUN: enables, TAS PMID:2825349; IEA
- SOX3: enables, TAS PMID:8625802
- FOXD1: enables, IDA PMID:7957066; IEA
- DNMT3A: enables, EXP PMID:29414941; IEA
- ZNF124: enables, TAS PMID:7916577
- DMC1: enables, TAS PMID:8602360; IEA
- TOP3B: enables, TAS PMID:9786843; IEA
- H2BC13: enables, NAS PMID:9439656; IEA; IBA
- H2BC9: enables, NAS PMID:9119399; IEA; IBA
- COLEC11: enables, IDA PMID:20956340; IDA PMID:23954398
- HMX1: enables, IMP PMID:10206974; IEA
- FOXH1: contributes to, IDA PMID:9389648 | enables, IEA
- PAX8: enables, IDA PMID:15961562; IDA PMID:8861958; IMP PMID:9590296; IEA
- NFYC: enables, IDA PMID:15243141; IEA
- NEURL4: enables, IDA (occurs in mitochondrion) PMID:35157000
- FOXA2: enables, IDA PMID:9931457
- RFX2: enables, TAS PMID:8289803; IEA
- ISL2: enables, IEA; ISS PMID:17091338
- PMS1: enables, TAS PMID:8072530
- HIC2 (HIC ZBTB transcriptional repressor 2): enables, NAS PMID:11554746
- PAX6 (paired box 6): enables, TAS PMID:10441571; IEA
- MYCL: enables, TAS PMID:10597290; NAS PMID:3322939
- ZNF223: enables, NAS PMID:10449920
- TFPT: enables, ISS; IBA
- CHD4 (chromodomain helicase DNA binding protein 4): enables, TAS PMID:9326634; IEA; IBA
- JUNB: enables, TAS PMID:10764760; IEA
- ZNF84: enables, NAS PMID:2505992
- RUNX1 (RUNX family transcription factor 1): enables, IDA PMID:12217689; IDA PMID:8413232; IDA PMID:9199349; IEA
- ZC3H12A: enables, IDA PMID:18364357
- HMGN1: enables, TAS PMID:8047885
- ZNF513: enables, IDA PMID:20797688
- MBD3: enables, TAS PMID:9774669; IEA
- ANG: enables, IC PMID:10649442
- SIM1: enables, TAS PMID:8812055; IEA
- CENPS: enables, IDA PMID:20347429
- ZNF7: enables, TAS PMID:2106481
- GATA1: enables, IDA PMID:11418466; IDA PMID:12609092; IDA PMID:22235304; IDA PMID:8628290; 1 more
- SOX2: enables, IDA PMID:16153702; IDA PMID:18285410; IDA PMID:18407919; IDA PMID:19427902; 1 more
- HP1BP3: enables, IDA PMID:20042602; IEA; IBA
- LIG1: enables, TAS PMID:8696349; IEA
- HNF1A: enables, IDA PMID:10333057; IDA PMID:12530534; IDA PMID:1677179; IDA PMID:1989880; 1 more
- CHD2: enables, TAS PMID:9326634; IBA
- FEN1: enables, IMP PMID:11986308; IEA
- PGBD1: enables, IDA PMID:36205081
- TFAP2B (transcription factor AP-2 beta): enables, TAS PMID:12072434
- NEUROG1: enables, EXP PMID:20102160
- ZBTB7A: enables, IEA; ISS PMID:15337766
- DNA2: enables, IDA PMID:20019387; IDA PMID:22570407
- CCDC25: enables, IDA PMID:32528174
- NFIB: enables, IDA PMID:19540848; IDA PMID:9099724
- LENEP: enables, TAS PMID:7641850
- ARID4A: enables, IDA PMID:15640446; IEA
- EHF: enables, TAS PMID:10527851; IDA PMID:10644770
- ZBTB6: enables, TAS PMID:7958847; IEA
- RPS27 (ribosomal protein S27): enables, NAS PMID:8908372
- H2BC15: enables, NAS PMID:9439656; IEA; IBA
- WHR1: enables, IDA PMID:39547228; IDA PMID:39547229
- NHEJ1 (non-homologous end joining factor 1): enables, EXP PMID:38898102
- EP300: enables, IDA PMID:9194565; IEA
- HOXA13: enables, TAS PMID:9020844; IEA
- SYCP2: enables, NAS PMID:10341103
- SERPINA3: enables, TAS PMID:14668352
- IMPDH1: enables, IDA PMID:14766016
- KDM5A: enables, IDA PMID:15640446; IEA
- ELK4: enables, TAS PMID:1339307
- XRCC4 (X-ray repair cross complementing 4): enables, EXP PMID:38898102
- ABL1: enables, NAS PMID:8242749
- EGR1: enables, IDA PMID:12560508; IEA
- RBPJ (recombination signal binding protein for immunoglobulin kappa J region): enables, TAS PMID:9874765; IEA
- RPL6: enables, TAS PMID:8457378
- SP110: enables, TAS PMID:7693701; IEA
- SECISBP2 (SECIS binding protein 2): enables, EXP PMID:19467292
- NME2: enables, IDA PMID:11121025; IDA PMID:19435876
- SMAD4: contributes to, IDA PMID:9389648 | enables, IEA
- MTF1: enables, TAS PMID:8065932
- RAD51AP1: enables, IMP PMID:17996710; IDA PMID:31253762
- E2F1: enables, IMP PMID:11418595; IDA PMID:15073182; IDA PMID:15731768
- RORA: enables, IDA PMID:11053433; IDA PMID:7926749; IDA PMID:9328355; IEA
- TRNP1: enables, IEA; ISS; IBA
- XRCC6: enables, NAS PMID:1537839; IEA
- TAF12: enables, IDA PMID:15601843; IBA; IEA
- GLYR1: enables, IDA PMID:29759984; IBA; IEA
- TSNAX: enables, TAS PMID:9013868
- PPARGC1A: enables, TAS PMID:10713165; ISS; IEA
- DNASE1L3: enables, TAS PMID:9070308; IBA; IEA
- H2BC11: enables, NAS PMID:6647026; IEA; IBA
- RPL7: enables, IDA PMID:8441630
- PARP1: enables, IDA PMID:21233213; TAS PMID:2513174; IEA
- ZDHHC1: enables, NAS PMID:10395086
- GSC2: enables, TAS PMID:9441739; IEA
- TCF4: enables, IDA PMID:1681116; IDA PMID:16950124; IEA
- APEX1: enables, IDA PMID:11286553; IEA
- TBX22: enables, IDA PMID:17846996
- H2AC25: enables, IDA PMID:22334663; IEA
- AGER: enables, IDA PMID:35974093
- FOSB: enables, TAS PMID:1900040; IEA
- CHD3: enables, TAS PMID:9326634; IEA; IBA
- GTF3C5: contributes to, IC PMID:17409385
- WRN: enables, IDA PMID:9288107
- MRE11: contributes to, IDA PMID:15790808
- ARID1B: enables, IDA PMID:15170388; IEA
- HNF1B: enables, IDA PMID:1677179; IEA
- ACR: enables, NAS PMID:1937464
- SOX8: enables, NAS PMID:10684944
- C1D: enables, TAS PMID:9469821; IBA; IEA
- AIFM1: enables, IDA PMID:27178839
- ARID4B: enables, EXP PMID:33675746; IMP PMID:33675746; IEA
- APLP2: enables, NAS PMID:7702756
- CREB3: enables, IDA PMID:10675342; IDA PMID:9271389
- PDS5B: enables, IDA PMID:19412548
- ZMYM3: enables, TAS PMID:10486218
- H2BC3: enables, NAS PMID:9439656; IEA; IBA
- GATA4: enables, IDA PMID:24000169; IEA; ISS
- SOX6: enables, NAS PMID:1614875
- NR5A2: enables, IDA PMID:16289203; IEA
- PPARG: enables, IDA (occurs in smooth muscle cell of the pulmonary artery; part of BMP signaling pathway) PMID:18382765; IEA; ISS
- GTF3C3: contributes to, IC PMID:17409385
- DDB2: enables, TAS PMID:8798680
- CREBZF: enables, NAS PMID:10871379
- MCM2: enables, TAS PMID:8175912; IEA
- DTD1: enables, EXP PMID:17264083
- MAFA: enables, IDA PMID:12368292; IEA
- PROX1 (prospero homeobox 1): enables, IMP PMID:18815287; IEA
- IRF1: enables, TAS PMID:11846971; IEA
- SIM2: enables, TAS PMID:8661114; IEA
- RAD51B: enables, TAS PMID:9512535; IEA
- ERCC3: enables, TAS PMID:8663148; IEA
- ZNF350: enables, IDA PMID:11090615
- MLX: enables, IDA PMID:11230181
- POLL: enables, NAS PMID:10982892; IEA
- YY1: enables, IDA PMID:21729784; IEA
- TFAP2A: enables, IDA PMID:16236267
- TLR8: enables, IDA PMID:16123302
- ERG: enables, TAS PMID:8502479
- TBX6: enables, IDA PMID:39466177; TAS PMID:9933572
- DNMT1: enables, IDA PMID:18754681; IEA; IBA
- HOXB1: enables, IDA PMID:10052460; IEA
- KIN (Kin17 DNA and RNA binding protein): enables, TAS PMID:1923796; IEA
- RNF11: enables, TAS PMID:10673045
- HMGB2: enables, IMP PMID:11909973; IEA
- SOX13: enables, IDA PMID:10871192
- E2F2 (E2F transcription factor 2): enables, TAS PMID:8246995
- TP63: enables, NAS PMID:9662346; IEA
- TCF3: contributes to, IDA PMID:2503252 | enables, IDA PMID:10958665; IDA PMID:8759016
- ZNF675: enables, NAS PMID:11751921
- H2AX: enables, NAS PMID:2587254; IEA
- PGR: enables, TAS PMID:3551956; IEA
- ERCC4: contributes to, IDA PMID:14734547 | enables, IEA
- IGHMBP2: enables, IDA PMID:19158098; IEA
- MCM7: contributes to, TAS PMID:15538388 | enables, IEA
- ATF4: enables, IDA PMID:15788408; IDA PMID:15911876; IDA PMID:18940792; ISS; 1 more
- H2BC21: enables, NAS PMID:1469070; IEA; IBA
- BCLAF1: enables, IDA PMID:10330179; IBA
- GTF2A1: enables, IDA PMID:7724559
- ILF2: enables, IDA PMID:10574923; IDA PMID:11804788; IDA PMID:7519613; IBA
- MT-RNR1: enables, IDA PMID:29983246
- BLM: enables, IDA PMID:24816114; IEA
- GLI1: enables, IDA PMID:9118802
- MAX: enables, IDA PMID:9399572; IEA
- HIVEP2: enables, TAS PMID:2022670; TAS PMID:2247438
- RBM5: enables, TAS PMID:10352938
- BARX2: enables, IDA PMID:10854790; IEA
- FOXG1: enables, TAS PMID:7957066; TAS PMID:7959731
- POLG: enables, IDA PMID:10608893; IEA
- DENND4A: enables, NAS PMID:8056341
- ZBTB22 (zinc finger and BTB domain containing 22): enables, TAS PMID:9545376
- CCNT1: enables, IDA PMID:16109376
- EME1: enables, EXP PMID:18413719; IEA
- FOXL1: enables, IDA PMID:7957066
- LBR: enables, TAS PMID:8157662
- OASL: enables, IDA PMID:9826176
- NR5A1: enables, IDA PMID:10567391; IEA
- SIRT6: enables, IMP PMID:33067423
- SMARCAD1: enables, IDA PMID:18675275; IBA
- NUPR1: enables, EXP PMID:11056169; IDA PMID:11056169; IDA PMID:18690848
- ARID2: enables, IDA PMID:15640446; IEA; IBA
- ALX4: enables, NAS PMID:11137991; IEA
- CGAS: enables, IDA PMID:23258413; IEA
- HNF4A: enables, IDA PMID:10551874; IDA PMID:7615825; IEA
- ANKRD1: enables, IDA PMID:7730328
- ING2: enables, IDA PMID:15243141
- HESX1: enables, IDA PMID:26781211; TAS PMID:9620767; IEA
- KMT2D: enables, NAS PMID:9247308
- FOXM1: enables, IDA PMID:9032290; TAS PMID:9242644; IEA
- RAG1: enables, TAS PMID:9630231; IEA
- SPO11: enables, TAS PMID:10534401; IEA; IBA
- YBX1: enables, TAS PMID:2977358; TAS PMID:3174636; TAS PMID:8188694
- SETX: enables, IC PMID:17562789
- KDM2B: enables, NAS PMID:10799292; IEA
- DDIT3: enables, IDA PMID:14667815; IDA PMID:18940792; IEA
- FOXP2: enables, IDA PMID:16407075; IEA
- MAPT: enables, TAS (part of cellular response to reactive oxygen species) PMID:28386764; ISS (occurs in neuron)
- TREX2: enables, EXP PMID:15661738; IEA
- ZNF3 (zinc finger protein 3): enables, NAS PMID:2288909
- H2BC14: enables, NAS PMID:9439656; IEA; IBA
- NFYB: enables, IDA PMID:15243141; IEA
- NKX2-1: enables, IMP PMID:7635972; IEA
- FOXO3: enables, IDA PMID:21329882; IEA
- TRIM16: enables, IDA PMID:16636064
- GATA3: enables, TAS PMID:1871134
- EXO1: enables, IDA PMID:11842105; TAS PMID:9685493; IEA
- POLA1: enables, IDA PMID:16762037; IEA
- TAF6L: enables, TAS PMID:9674425
- CR2 (complement C3d receptor 2): enables, IDA PMID:22885687
- MEIS1: enables, IDA PMID:26550823; IEA
- NFE2: enables, IDA PMID:12609092; IEA
- TOP3A: enables, TAS PMID:8622991; IEA
- TET1: enables, IDA PMID:19372391; IEA
- DNASE1L2: enables, TAS PMID:9205125; IBA
- CEBPA: enables, TAS PMID:8643605; IEA
- NFYA: enables, IDA PMID:15243141; IEA
- HES1: enables, TAS PMID:7906273; IEA
- CDT1: enables, IEA; ISS; IBA
- PRM2: enables, TAS PMID:2081589; IEA
- FOXO4: enables, IDA PMID:10783894
- PALB2: enables, IDA PMID:20871616; EXP (has input ChEBI:9160) PMID:39584160; IPI with ChEBI:9160 PMID:39584160; IEA; 1 more
- PMS2: enables, IDA PMID:10871409
- KIF22 (kinesin family member 22): enables, TAS PMID:8599929; IEA
- RELA: enables, IDA PMID:15790681; IDA PMID:18073330; IMP PMID:18212740; IDA PMID:23091055; 1 more
- SMARCB1: enables, IDA PMID:26073604
- GTF3C1: contributes to, IC PMID:17409385 | enables, IEA
- ZBTB16: enables, IDA PMID:12802276; NAS PMID:9294197
- MSH4: enables, TAS PMID:9299235
- MGMT: enables, TAS PMID:2188979
- IRF7: enables, IMP PMID:12374802
- PQBP1 (polyglutamine binding protein 1): enables, TAS PMID:9875212
- LIG4 (DNA ligase 4): enables, IDA PMID:29980672; IDA PMID:8798671; IEA; IBA
- RHOXF1: enables, NAS PMID:11980563; IEA
- DNASE1L1: enables, TAS PMID:9205125; IBA
- ORC1 (origin recognition complex subunit 1): enables, TAS PMID:7502077
- PAX2: enables, IDA PMID:24676634; TAS PMID:9106533; IEA; ISS
- ZMYM6: enables, TAS PMID:10486218
- TCFL5: enables, IDA PMID:9763657; IEA
- ENDOV: enables, IDA PMID:23139746
- SYCP1 (synaptonemal complex protein 1): enables, TAS PMID:1464329
- PBX1: enables, IDA PMID:10052460; IDA PMID:12412021; IEA
- SUPV3L1: enables, IMP PMID:12466530
- SLPI: enables, IDA PMID:2467900
- MBD1: enables, TAS PMID:9774669; IEA
- HINFP: enables, IDA PMID:18850719; IDA PMID:9540062
- ERCC1: contributes to, IDA PMID:14734547
- DDX3X (DEAD-box helicase 3 X-linked): enables, IDA PMID:21589879
- ETV5: enables, TAS PMID:8152800
- SNAPC4: enables, IDA PMID:11056176; IDA PMID:9418884
- MSH2: enables, IDA PMID:7923193; IEA
- POU5F1: enables, IDA PMID:16153702; IEA
- ALB: enables, IDA PMID:16405401
- PKP1: enables, IDA PMID:20613778
- DOT1L: enables, IDA PMID:12628190; IDA PMID:38503750
- DDB1: enables, TAS PMID:8798680
- KLF12: enables, IDA PMID:16615998; IEA
- H2AC4: enables, NAS PMID:6647026; IEA
- NR4A3: enables, NAS PMID:8634690; IEA
- SAP30L: enables, IDA PMID:19015240; IDA PMID:26609676
- ZNF239 (zinc finger protein 239): enables, TAS PMID:9121460; IEA
- REV1: enables, IDA PMID:11278384; IDA PMID:19464298
- TOP2A: enables, IDA PMID:10788521; IDA PMID:12079377; IDA PMID:9049244; IEA
- ARID1A: enables, NAS PMID:10757798; IDA PMID:15640446; IDA PMID:23129809; IEA
- TAF9: enables, IDA PMID:15601843
- HES7: enables, NAS PMID:11260262; IEA
- CEBPB: enables, TAS PMID:10821850; IEA
- ARID5A: enables, TAS PMID:15640446; IEA
- NR1H2: enables, TAS PMID:7926814; IEA
- CDK9: enables, IDA PMID:16109376
- TAL2: enables, TAS PMID:1763056
- RAD51D: enables, TAS PMID:9570954; IEA
- RFC3: contributes to, IDA PMID:9488738 | enables, IEA
- GCM1: enables, TAS PMID:8962155; IEA
- SMAD2: contributes to, IDA PMID:9389648 | enables, IEA
- TSN: enables, TAS PMID:7663511
- XRCC5: enables, NAS PMID:1537839; IEA
- MAP1S: enables, IDA PMID:15907802
- POLE: enables, IDA PMID:16762037; TAS PMID:8486689; IEA
- FOXP3: enables, IMP PMID:21458306
- TAF6: enables, IDA PMID:15601843; IEA
- GTF3C4 (general transcription factor IIIC subunit 4): contributes to, IC PMID:17409385
- TP53 (tumor protein p53): enables, IDA PMID:15358771; IMP PMID:15629713; IMP PMID:2144364; IEA
- NCBP2 (nuclear cap binding protein subunit 2): enables, EXP PMID:11545740
- QRICH1: enables, IMP PMID:33384352
- NUCB2: enables, TAS PMID:7811391
- PARP4: enables, TAS PMID:10100603
- NR4A1: enables, TAS PMID:2626032; IEA; ISS
- HNRNPA1: enables, EXP PMID:10323862
- RPS15: enables, NAS PMID:2159154; NAS PMID:2821540
- DEDD: enables, TAS PMID:9774341; ISS; IEA
- BMAL1: enables, IDA PMID:11441146
- NKX2-5 (NK2 homeobox 5): enables, IDA PMID:9858576; IEA
- AIFM2: enables, IDA PMID:15958387
- CHD8: enables, IMP PMID:18378692; IBA; IEA
- TBX2: enables, TAS PMID:8530034; IEA
- CDC5L: enables, NAS PMID:8917598
- SSRP1 (structure specific recognition protein 1): enables, TAS PMID:1372440; IEA
- ERCC6: enables, IDA PMID:12560492; IDA PMID:16107709; IDA PMID:8999876
- ETS2: enables, TAS PMID:10918595; IEA
- HMGA1: enables, TAS PMID:10871404; IDA PMID:11069991; IDA PMID:15213251; EXP PMID:22615915; 2 more
- THRB: enables, TAS PMID:1618799; IEA
- DDX11: enables, IDA PMID:26503245; IEA
- GCM2: enables, TAS PMID:10343099; IEA
- LYAR: enables, IDA PMID:25092918; IEA; IBA
- KDM5B: enables, IDA PMID:15640446; IEA
- DMBT1: enables, IDA PMID:19189310
- TFAP4: enables, IDA PMID:9931457
- SOX1: enables, NAS PMID:9337405; IEA

Genes annotated directly: enables, IEA (654):
SEBOX, EDF1, DUX1, BSX, GPBP1, H3-7, H1-2, POLR3D, RNF6, MEF2B, CREB1, MAFF, H2AJ, ZNF585A, KLF13, SWAP70, LHX8, SP3, HOXB5, AKAP9, NKX2-8, H1-9P, HOPX, PAXBP1, HOXA9,
PIAS4, DDX41, MYRFL, LBX2, PITX1, ERCC2, TOP2B, LHX5, IFIH1, NKX1-2, BHLHE40, RUNX2, NFATC4, GATA6, TLX3, TAF10, ZHX3, TMPO, ESR1, HOXC4, BAZ2A, TET3, POU4F3, VSX1, NKX2-4,
HIVEP1, UIMC1, DRGX, NACC1, ESRRA, MUTYH, POLN, UPF1, GSX1, EME2, GBX2, RFC2, FOSL1, CERS3, H2AC20, DFFB, ASH1L, HEY2, ZHX2, BATF, PAX7, ZEB2, HOXD10, POLR1C, POLR1B,
HOXA6, STAT6, HOXD4, CENPBD1P, NKX6-1, POLR3B, NKX3-1, TGIF2LY, KLF7, KDM5D, CERS2, CXXC5, GTF3A, DUX4L3, MKX, FOXK1, EBF1, ESRRB, ZFP90, CAMTA2, DDX12P, H1-3, ZFAND3, ZNF582, KDM2A,
ESX1, RFC5, LHX2, CENPT, H1-4, PROP1, STAT2, MBD2, TBR1, RFX5, HIF1A, POLR3C, TPRX1, HOXC9, HOXB6, TBPL2, POLR2K, RFX6, ZNF585B, NFKB2, CERS5, STAT5B, DUX4L9, ZFHX3, VSX2,
HOXA1, IRX5, PDCD5, AIRE, GSC, LHX9, MAF, POU1F1, KDM5C, NKX2-3, LIG3, FOXO1, DUX4, MITF, TGIF2LX, RAD51, CTCF, DUXA, SIX2, SUPT6H, OVOL2, ZNF607, BEND4, PCBP2, CEBPD,
TBP, MAFK, BEND3, TBX21, RHOXF2B, DLX4, EMX2, EZH2, ZBED1, DUX4L7, GBX1, BACH2, H3C13, POU2AF1, NCOA1, CXXC4, HOXA2, MCM5, BEND2, SPRTN, POLR1A, TAF11, GTF2F1, DLX6, HOXD9,
MEF2D, HMGB1, ZMYND11, RPA2, RAG2, POLR1D, H2AB2, MAFG, BATF3, NR1H4, DUXB, HOXB13, PAX5, JARID2, HSF2, REST, SOX18, NFATC1, HOXA7, LHX3, NR2F2, NOBOX, NR1D2, IRX2, KLF5,
CENPW, SAMD1, TAF1L, SP100, POU4F2, HOXA11, HLX, NOSTRIN, DLX2, ARGFX, POLRMT, SETDB1, HDAC3, HOXC6, LHX4, OTUD7B, SLX4, TEAD4, ADNP2, EEPD1, PRRX1, FOXE1, CREB3L4, HMGB3, POU6F2,
GMEB2, ZBED3, SOX11, CUX1, E2F7, MEIS3P2, POLM, DUX4L4, FOSL2, ORC6, ZBTB7B, DUX4L2, SETDB2, HOXD8, MEOX1, TLX2, H2AB1, TGIF1, TDP2, H2AZ2, POU6F1, MEIS3, EVX2, XRCC3, HOXC13,
H2AC21, GEN1, NFAT5, EMX1, HOXD1, PCNA, HOXC8, NFE2L1, TFAP2E, SIX3, NTHL1, PDX1, H3Y2, NEIL3, MYPOP, ETV6, MEIS3P1, DEK, H3-3A, RFX4, HDAC1, DDX11L8, TNFAIP3, RTF1, GATA5,
RXRB, POLR2J2, HAND1, ZFHX2, MNX1, POU4F1, MYBBP1A, YBX3, E2F6, ZHX1, SP140L, HOXB4, HDX, H1-0, BHLHE41, ISL1, STAT1, MYO18A, DPRX, HIF3A, POU3F1, MCM9, MEN1, SP140, SOD2,
BACH1, PITX2, LMX1B, JDP2, POLR3A, CDX1, ARX, EBF4, MCMDC2, FANCM, HOXC12, MSH6, MED6, PROX2, RFX8, PIN4, CBFB, NR2E3, NKX2-6, POLA2, CERS6, DNAJB6, ZNF768, H2AC7, MYT1L,
DNTT, H2AC18, DLX5, VENTX, IRF8, EN1, EBF2, UNCX, CPHXL2, H1-1, NACC2, HES6, ANHX, NFIA, POU3F4, PTGES2, SIX6, TBL1XR1, ZBED2, REV3L, SATB2, BARHL2, KMT2B, TNP2, ESRRG,
SRCAP, HOXA4, SPI1, ZFY, GATA2, H1-8, DUX3, FOXC2, CXXC1, POLR2J3, FOS, PURA, CUX2, DHX58, ORC3, ONECUT3, HMBOX1, LCOR, NR3C1, NFKBIZ, H2AC14, DLX1, RFXAP, HMX2, ZNF630,
RORC, NEUROD1, JUND, NKX6-3, TTC5, DUX5, USF1, DCLRE1A, GTF2B, BANP, TPRXL, ORC4, PBX3, POU5F1B, XRCC2, SOX9, MACROH2A2, POU2AF2, RXRG, ONECUT1, SHOX, ZEB1, BTAF1, BEND7, EBF3,
SIX4, H2BN1, POLR2E, STAT5A, PKNOX1, POLR2L, LHX6, PBX4, NKX3-2, SHPRH, SHOX2, E2F8, ATOH1, HOXC10, HOXD12, RXRA, BHLHA15, ZFX, PBX2, TFEB, H2AC6, TIAL1, FBXO21, LCORL, RHOXF2,
LEP, APEX2, HOXB7, KLF16, AKAP8, POU2F3, MCM8, PRRX2, LBX1, LOC124905412, NANOGP8, DBX2, FOXA3, ZNF326, MUS81, POLD2, SREBF2, SIN3A, ELF3, ZBED5, HES2, ZFAND6, ADNP, DBX1, POLDIP2,
MYB, KCNIP3, POLR2F, DUX4L6, DUX4L5, HMX3, HOXB8, IRX3, RABGEF1, CEBPE, SRF, BAZ2B, POLK, MAJIN, H3-5, A0ABB0MV38, H3C1, AR, ZFHX4, THRA, CDX2, RAX2, RARA, ZNF467, KAT6B,
PIAS2, RUNX3, GCFC2, NFATC3, VAX1, FBH1, MIXL1, PAX3, ALX3, ZBTB17, HES4, RAX, TBPL1, ZBTB49, TAF13, ASXL1, ASXL2, TAF1, TEAD3, H1-6, PCBP3, GPBP1L1, KMT2A, MEOX2, USF2,
SETBP1, PAX1, OTX2, RELB, ZNF711, POLQ, RFC4, CDX4, HOXB3, TBX20, ZFAND5, CAMTA1, CRX, TBX19, H2AL3, ZSCAN21, GSX2, MED1, SATB1, EPAS1, LMX1A, MBD3L1, HELT, HOXA10, TLX1,
VAX2, HOXC5, HIVEP3, TP73, ZBED6, NKX2-2, MCM4, POLB, HOXC11, NR1I2, FAN1, IRX6, MEF2A, H2AZ1, RFX1, CENPA, TGIF2, BEND6, MNT, H4C7, POU3F3, POLR2J, BARX1, BARHL1, NEUROD2,
HOXD3, NFE2L3, GLIS2, RPA4, ALX1, TPRX2, NR1I3, ZNF628, SUB1, H3Y1, H3-4, LOC728743, H1-5, H2AL1Q, POLR3H, ONECUT2, HMGA2, SIX5, ASXL3, STAT4, HES5, EGR2, POU5F2, H2AC1, PITX3,
HHEX, LEUTX, IRX1, BEND5, IRX4, ATF2, NFILZ, POU2F2, DEAF1, GMEB1, OVOL3, NFIL3, H1-10, TEAD2, EN2, POLR2C, HEY1, ZNF81, ZBTB26, ATF3, RFX7, PCBP1, OTUD7A, RBPJL, ELK3,
ZBED4, NR1D1, ATF1, OTX1, MSX2, TOP1MT, HOXD11, HOXA3, E2F3, ISX, WRNIP1, NANOGNB, LHX1, H2AC12, PKNOX2, NFKB1, ERCC5, CERS4, CPHXL, SOX4, HOXB9, HEMK1, MCM6, RAD18, NOTO,
MSX1, FBXL19, BATF2, EVX1, NKX1-1, HOMEZ, NANOGP1, TREX1, POLE2, PAX9, MAFB, H2AC11, KLF15, AKAP8L, PHOX2A, REL, HOXB2, HEYL, POLR1E, E4F1, ZNF432, SOX17, POT1, XPC, RORB,
RPA3, RPA1, RTEL1, PHOX2B

Genes annotated directly: enables, IEA; IBA (35):
H2BW2, H2BC5, TSHZ2, TIGD6, MBD4, H2BC18, H2BK1, TIGD7, H2BC12, ARID3C, JRKL, RFC1, H2BC1, H2BC20P, TIGD3, H2BC12L, H2BC26, JRK, BANF1, TSHZ1, TSHZ3, TIGD1, ARID3B, OTP, BANF2,
H2BC17, TIGD4, TIGD2, H2BC19P, H2BW1, CHD5, CENPB, SMARCA1, ARID3A, TIGD5

Genes annotated directly: enables, IBA; IEA (6):
BCLAF3 RLF RYBP SMC1B SPATA24 ZNF292

Genes annotated directly: enables, IBA (26):
DNASE1, PHF1, SMARCA4, PHF19, ATAD5, CHD1, POGK, CHD7, NABP2, WDR76, SMARCA2, DNMT3B, THAP9, TIMELESS, NABP1, YAF2, ZNF654, TAF4, LIN9, SMC1A, MTF2, CHD6, BAZ1A, THRAP3, CRLF3,
CHTF18

Genes annotated directly: enables, ISS; IEA (14):
- SOX10 (SRY-box transcription factor 10)
- FOXS1 (forkhead box S1)
- SREBF1 (sterol regulatory element binding transcription factor 1)
- ZNF512B (zinc finger protein 512B)
- ZBTB32 (zinc finger and BTB domain containing 32)
- ZNF496 (zinc finger protein 496)
- ASCL3 (achaete-scute family bHLH transcription factor 3)
- PTF1A (pancreas associated transcription factor 1a)
- IRF6 (interferon regulatory factor 6)
- SURF6 (surfeit 6)
- ZNF22 (zinc finger protein 22)
- SOX21 (SRY-box transcription factor 21)
- ZNF512 (zinc finger protein 512)
- TDG (thymine DNA glycosylase)

Genes annotated directly: enables, ISS (14):
EOMES, HUWE1, RNF4, LEF1, SRRT, MLF1, APP, SCX, ETS1, NR6A1, DHX9, ZIC4, ZIC2, MECOM

Genes annotated directly: enables, IEA; ISS (7):
DMBX1, PPARD, MYRF, NKX6-2, STAT3, POU3F2, RARG

Genes annotated directly: contributes to, IEA (4):
- LDB1 (LIM domain binding 1)
- MXD3 (MAX dimerization protein 3)
- MYOD1 (myogenic differentiation 1)
- TAL1 (TAL bHLH transcription factor 1, erythroid differentiation factor)

Shown not to apply (9):
- MBD6 (methyl-CpG binding domain protein 6): enables, IDA PMID:20700456
- NUFIP1 (nuclear FMR1 interacting protein 1): enables, IDA PMID:15107825
- EZH1 (enhancer of zeste 1 polycomb repressive complex 2 subunit): enables, ISS PMID:19026781
- MBD5 (methyl-CpG binding domain protein 5): enables, IDA PMID:20700456
- CEBPZ (CCAAT enhancer binding protein zeta): enables, IDA PMID:11306579
- CIITA (class II major histocompatibility complex transactivator): enables, TAS PMID:15771576
- TINF2 (TERF1 interacting nuclear factor 2)
- XRCC4 : enables, IDA PMID:9259561
- NFIB : enables, IDA PMID:9099724

Complexes and other annotated entities (17):
- RFX gene regulatory complex: enables, IPI PMID:10938133
- PCNA homotrimer: enables, IPI PMID:28071730
- HBO1-4.1 histone acetyltransferase complex: enables, IDA PMID:22144582
- FCN2-MASP1 lectin-protease complex: enables, NAS PMID:10679061
- CL-LK-MASP1 lectin-protease complex: enables, IPI PMID:20956340
- Mitochondrial DNA polymerase gamma complex: enables, IDA PMID:19837034
- Hexasome complex: enables, IDA PMID:37384673
- Nucleosome complex, H2BC12 variant: enables, IDA PMID:15951514
- FCN2-MASP2 lectin-protease complex: enables, NAS PMID:10679061
- MBD3/NuRD nucleosome remodeling and deacetylase complex: enables, NAS PMID:22560079
- HBO1-5.1 histone acetyltransferase complex: enables, IDA PMID:22144582
- Precursor interleukin-1 alpha-soluble receptor type 1 complex: enables, NAS PMID:33482337
- Nucleosome complex, H2A type 1 variant: enables, IDA PMID:15951514
- Precursor interleukin-1 alpha-membrane-bound receptor type 1 complex: enables, NAS PMID:33482337
- DSIF transcription elongation factor complex: enables, IDA PMID:9450929
- FACT complex: enables, NAS PMID:21454601
- CL-LK-MASP2 lectin-protease complex: enables, NAS PMID:20956340
